microRNA set: Tpm1
Species: Mus musculus
Database: miEAA, miRTarBase mature

microRNAs (3):
mmu-miR-124-3p, mmu-miR-181a-5p, mmu-miR-9-5p
